# orexigenic

Organism: Homo sapiens
Source: Harmonizome dataset GeneRIF Biological Term Annotations
Set type: biological term
Association: gene-biological term associations from literature-supported statements describing functions of genes
Measurement: association by literature curation

Genes (9):
AGRP, CNR1, GHRL, HCRTR1, INSL5, ITLN1, LEP, MC4R, NPY
